Organism: Homo sapiens
Source: ChEA3 tissue library, retina
Content: genes co-expressed with the factor in samples of this tissue

Co-expressed genes (300):
TMEM151B KCNK3 MMD2 EGFLAM ARHGEF25 SMIM13 SLC26A10P PCDHA1 KCNS2 CNGA3 CELF3 PRICKLE2 SCG3 GNG4 PLCL2 EPHA10 RIMBP2 ABCC8 LHX4 EPHA8 GDAP1 PCDHA3 CCDC60 NEUROG1 SCN3B
NIPAL2 ZSCAN12 GPRIN3 BRSK2 TMEM179 ELOVL2 RASGEF1B NUDT3 PNMT DNAJC12 SEZ6 SEMA6D KLHDC2 PTBP2 NRCAM ASIC4 SHF KCNH6 CRABP2 DNMT3A STXBP5L WDCP SLC6A18 TRIM9 LHX3
INHBB INSM2 SUPT7L FGF17 RIIAD1 NEUROD1 RD3 GNB3 C7orf33 RCBTB1 CADPS CABP2 DDHD2 APBB3 TET3 CHGA USP49 LMAN1L MARK1 GRIK3 LRCH1 GLT1D1 SMC3 GRM6 KLHDC8A
MSI1 CCDC181 DCAF8 VPS45 SYNDIG1 CBLN1 NPM2 MTX3 CELF6 CELSR3 BRINP1 MRS2 SYK ULK3 ARMC8 IGSF9 CAMKK1 CHTOP EML1 PODXL2 POGK ADCY5 NOL4 GLCCI1 CXXC4
LEMD1 ACTL6B SRRM4 PCDHA2 ANKRD33B COX11P1 UQCC2 RASA4CP KRT8P30 PCDHA7 PSPC1 MARCHF8 TADA1 MLLT10 RAB39A COX20 TIAM2 MCC SPATA46 FAM184A IQCB1 KIF21B PCDHA8 GSE1 PCBP4
MAML2 PCDHA11 UNC13A CARMIL3 TFAMP1 SLC22A23 TTC8 MSH2 MACO1 LSM11 ST8SIA3 RCOR3 PPP2R5E EPB41 PDIK1L SLC8A2 KCNB2 CCDC82 ODR4 CAMKV THUMPD2 DHX9 ZNF488 ZBTB18 ZNF512
ADAM22 HMGN2 DGKD RASGEF1C GPBP1 RALGPS2 TAFA4 GPRIN1 ZDHHC22 PEX5L VPS36 FAM219B PRKAR2B PAPOLG RHBDL3 SAP18P2 DICER1 CADM3 ZNG1B CNTN1 PBX1 ZNG1A PUM2 PCDHA5 SVOP
PRP4K CDK5R1 TMEM132E BTRC ZSWIM5 NVL PPP1R21 ACVR1B GADD45G ARL5C MATK TRIM52 KCNN1 CRACD CACNA1B CELF4 ZNF138 CNTFR RNF112 NKAPD1 ATCAY SSBP3 FMN2 FAN1 VWC2L
MSL2 NTNG2 RIPPLY2 PLPPR4 ST8SIA1 RPS6KL1 ISL2 RBM6 EEF2K VXN RP11-327P2.7 ARHGEF7 RBM8A BICD1 MEIS2 CBFA2T3 CDHR1 ZNF318 TMOD2 IGSF21 PARP1 ATL1 MATR3 AGAP1 SOX5
DOCK8 KLHL23 SEMA6C BEND5 GPHN BACH2 CLMN BEND4 PLPPR5 GPR62 PDE9A SECISBP2 KMT5B CEP15 TMEM170B FAM234B RP11-339B21.8 CERKL PHF21B MCF2L IGDCC4 DPP10 CCDC92B DTX3 RHOT1
RSPO1 KHDC4 GPR19 AKT3 ROBO2 CCDC88C KATNIP SLC38A5 GABBR2 RP3-403A15.5 CHRNB4 ZNF502 IP6K2 CNTRL IRX6 GNGT2 ZNF510 PARP6 ZSCAN16 NSG2 RAX MAST1 SLC6A17 VEZF1 USP42
ORMDL1 MRPS31P5 KDM1B TMEM132B PPP1R3E SLC35F1 DISP3 ZSCAN26 NPRL2 CREB3L4 MYT1 CALN1 MACROH2A1 HES6 ESRRG SRRM3 RIOX2 RADIL CLASP2 RIMS4 ARL6 GABRB3 KMT2E ZNF638 RUNDC3A

Transcription factor: RXRG (retinoid X receptor gamma)
